Organism: Xenopus tropicalis
Source: Gene Ontology annotations
Aspect: biological process
Evidence codes: IEA electronic annotation

Genes annotated directly (1):
- mael (maelstrom spermatogenic transposon silencer): acts upstream of or within, IEA

Further genes annotated to more specific terms (3):
dnd1, bcdin3d, fmr1

GO term: regulation of miRNA-mediated gene silencing
A process that modulates the rate, frequency, or extent of the downregulation of gene expression through the action of microRNAs (miRNAs).
Identifier: GO:0060964
Synonyms: regulation of gene silencing by microRNA; regulation of gene silencing by miRNA
Parent terms: is a regulation of post-transcriptional gene silencing by regulatory ncRNA
Regulates: regulates miRNA-mediated post-transcriptional gene silencing
Child terms with annotated genes: negative regulation of miRNA-mediated gene silencing (3); positive regulation of miRNA-mediated gene silencing (1)
